Coatomer/clathrin adaptor appendage, Ig-like subdomain
Homo sapiens, Harmonizome dataset InterPro Predicted Protein Domain Annotations

Link: https://www.ebi.ac.uk/interpro/entry/IPR013041
Set type: protein domain
Association: protein-protein domain associations by sequence similarity to domain signatures
Measurement: association by computational motif search

Genes (12):
AP2B1, COPG2, GGA2, AP2A1, AP1G1, AP1G2, GGA1, GGA3, AP2A2, AP3B2, COPG1, AP1B1
